Organism: Homo sapiens
Source: Enrichr library HuBMAP ASCTplusB augmented 2022
Set type: marker genes of a cell type
Resource: https://hubmapconsortium.github.io/ccf-asct-reporter/

Genes (100):
- IGLV6-57 (immunoglobulin lambda variable 6-57)
- IGHM (immunoglobulin heavy constant mu)
- IGKV2-30 (immunoglobulin kappa variable 2-30)
- IGHV1-69-2 (immunoglobulin heavy variable 1-69-2)
- IGKV3-11 (immunoglobulin kappa variable 3-11)
- IGHV3-43 (immunoglobulin heavy variable 3-43)
- IGLV1-44 (immunoglobulin lambda variable 1-44)
- SOWAHD (sosondowah ankyrin repeat domain family member D)
- LCN10 (lipocalin 10)
- IGHV5-78 (immunoglobulin heavy variable 5-78 (pseudogene))
- IGHV3-33 (immunoglobulin heavy variable 3-33)
- IGLV3-21 (immunoglobulin lambda variable 3-21)
- IGLV4-60 (immunoglobulin lambda variable 4-60)
- FCRL2 (Fc receptor like 2)
- CD79A (CD79a molecule)
- MS4A1 (membrane spanning 4-domains A1)
- IGHV4-39 (immunoglobulin heavy variable 4-39)
- LYL1 (LYL1 basic helix-loop-helix family member)
- SPIB (Spi-B transcription factor)
- CHL1 (cell adhesion molecule L1 like)
- IGKC (immunoglobulin kappa constant)
- IGHV3-53 (immunoglobulin heavy variable 3-53)
- DENND5B (DENN domain containing 5B)
- BLK (BLK proto-oncogene, Src family tyrosine kinase)
- FCRLA (Fc receptor like A)
- CH17-60O17.5
- ZNF860 (zinc finger protein 860)
- IGKV3-15 (immunoglobulin kappa variable 3-15)
- IGLV2-14 (immunoglobulin lambda variable 2-14)
- HLA-DOB (major histocompatibility complex, class II, DO beta)
- VPREB3 (V-set pre-B cell surrogate light chain 3)
- IGHV3-15 (immunoglobulin heavy variable 3-15)
- IGLC2 (immunoglobulin lambda constant 2)
- IGKV1D-39 (immunoglobulin kappa variable 1D-39)
- IGKV2D-29 (immunoglobulin kappa variable 2D-29)
- IGHV4-34 (immunoglobulin heavy variable 4-34)
- IGLV7-43 (immunoglobulin lambda variable 7-43)
- TNFRSF17 (TNF receptor superfamily member 17)
- CR1 (complement C3b/C4b receptor 1 (Knops blood group))
- CD24 (CD24 molecule)
- IGLV1-40 (immunoglobulin lambda variable 1-40)
- IGLC3 (immunoglobulin lambda constant 3 (Kern-Oz+ marker))
- TNFRSF13C (TNF receptor superfamily member 13C)
- IGLV8-61 (immunoglobulin lambda variable 8-61)
- IGLL5 (immunoglobulin lambda like polypeptide 5)
- IGLV3-9 (immunoglobulin lambda variable 3-9)
- IGLV2-11 (immunoglobulin lambda variable 2-11)
- IGKV2D-28 (immunoglobulin kappa variable 2D-28)
- IGKV3-20 (immunoglobulin kappa variable 3-20)
- CD22 (CD22 molecule)
- CD19 (CD19 molecule)
- IGHV3-21 (immunoglobulin heavy variable 3-21)
- CLEC17A (C-type lectin domain containing 17A)
- IGLV3-27 (immunoglobulin lambda variable 3-27)
- IGKV1D-8 (immunoglobulin kappa variable 1D-8)
- CR2 (complement C3d receptor 2)
- IGLV3-19 (immunoglobulin lambda variable 3-19)
- FCRL3 (Fc receptor like 3)
- IGKV4-1 (immunoglobulin kappa variable 4-1)
- FCRL5 (Fc receptor like 5)
- IGLC1 (immunoglobulin lambda constant 1)
- IGHV2-5 (immunoglobulin heavy variable 2-5)
- IGLV3-25 (immunoglobulin lambda variable 3-25)
- DIRAS1 (DIRAS family GTPase 1)
- MYO7B (myosin VIIB)
- IGHV1-2 (immunoglobulin heavy variable 1-2)
- IGHV3-23 (immunoglobulin heavy variable 3-23)
- ABCB4 (ATP binding cassette subfamily B member 4)
- TLR10 (toll like receptor 10)
- IGHV4-59 (immunoglobulin heavy variable 4-59)
- TNFRSF13B (TNF receptor superfamily member 13B)
- CDK14 (cyclin dependent kinase 14)
- IGHV1-46 (immunoglobulin heavy variable 1-46)
- TLR7 (toll like receptor 7)
- FCRL1 (Fc receptor like 1)
- IGLV3-1 (immunoglobulin lambda variable 3-1)
- IGLV3-10 (immunoglobulin lambda variable 3-10)
- FAM177B (family with sequence similarity 177 member B)
- IGLV1-51 (immunoglobulin lambda variable 1-51)
- CD79B (CD79b molecule)
- IGHV3-7 (immunoglobulin heavy variable 3-7)
- GNG7 (G protein subunit gamma 7)
- IGLV4-69 (immunoglobulin lambda variable 4-69)
- PRAMENP (PRAME N-terminal like, pseudogene)
- BLNK (B cell linker)
- IGLV1-47 (immunoglobulin lambda variable 1-47)
- IGLV2-23 (immunoglobulin lambda variable 2-23)
- LILRA4 (leukocyte immunoglobulin like receptor A4)
- IGLV2-8 (immunoglobulin lambda variable 2-8)
- KLHL14 (kelch like family member 14)
- PNOC (prepronociceptin)
- FCER2 (Fc epsilon receptor II)
- IGHG1 (immunoglobulin heavy constant gamma 1 (G1m marker))
- IGHV5-51 (immunoglobulin heavy variable 5-51)
- IGLV9-49 (immunoglobulin lambda variable 9-49)
- IGHD (immunoglobulin heavy constant delta)
- IGKV2-24 (immunoglobulin kappa variable 2-24)
- IGLV7-46 (immunoglobulin lambda variable 7-46)
- IGKV1-5 (immunoglobulin kappa variable 1-5)
- IGHV6-1 (immunoglobulin heavy variable 6-1)

Gene list: B cell - Spleen
